folic acid-containing compound biosynthetic process
Sus scrofa, Gene Ontology annotations

The chemical reactions and pathways resulting in the formation of folic acid and its derivatives.

Identifier: GO:0009396
Synonyms: folate and derivative biosynthesis; folate and derivative biosynthetic process; folate-containing compound biosynthesis; folate-containing compound biosynthetic process; folic acid and derivative biosynthesis; folic acid and derivative biosynthetic process
Parent terms: is a folic acid-containing compound metabolic process; is a modified amino acid biosynthetic process; is a pteridine-containing compound biosynthetic process
Child terms with annotated genes: tetrahydrofolate biosynthetic process (13); tetrahydrofolylpolyglutamate biosynthetic process (1)
Aspect: biological process
Evidence codes: IBA biological aspect of ancestor; IEA electronic annotation

Genes annotated directly (2):
- FPGS (folylpolyglutamate synthase): involved in, IEA
- MTHFS (methenyltetrahydrofolate synthetase): involved in, IBA

Further genes annotated to more specific terms (12):
- MTHFD1 (methylenetetrahydrofolate dehydrogenase, cyclohydrolase and formyltetrahydrofolate synthetase 1)
- MTHFD2 (methylenetetrahydrofolate dehydrogenase (NADP+ dependent) 2, methenyltetrahydrofolate cyclohydrolase)
- MTHFR (methylenetetrahydrofolate reductase)
- SHMT2 (serine hydroxymethyltransferase 2)
- MTHFD2L (methylenetetrahydrofolate dehydrogenase (NADP+ dependent) 2 like)
- SLC46A1 (solute carrier family 46 member 1)
- SHMT1 (serine hydroxymethyltransferase 1)
- GCH1 (GTP cyclohydrolase 1)
- TYMS (thymidylate synthetase)
- MTHFD1L (methylenetetrahydrofolate dehydrogenase (NADP+ dependent) 1 like)
- ALDH1L1 (aldehyde dehydrogenase 1 family member L1)
- DHFR (dihydrofolate reductase)
